Organism: Mus musculus
Source: Mouse Genome Informatics, Mammalian Phenotype annotations of single-gene genotypes

Genes whose perturbation gives this phenotype (6):
- Tspan18 (tetraspanin 18): Tspan18<tm1Lex>/Tspan18<tm1Lex> PMID:30573509
- Gata1 (GATA binding protein 1): Gata1<tm6Sho>/Gata1<tm6Sho> PMID:17060636
- Ccr3 (C-C motif chemokine receptor 3): Ccr3<tm1Cge>/Ccr3<tm1Cge> PMID:17060636
- Agbl4 (ATP/GTP binding protein-like 4): Agbl4<Tn(pb-Act-RFP)1.080115015-HRAZhu>/Agbl4<Tn(pb-Act-RFP)1.080115015-HRAZhu> PMID:25332286
- Rgs18 (regulator of G-protein signaling 18): Rgs18<m1H>/Rgs18<m1H> PMID:25969426
- Itga2b (integrin alpha 2b): Itga2b<tm1Tlr>/Itga2b<tm1Tlr> PMID:10942384

Further genes annotated to more specific terms (234):
Gucy1a1, Wdr1, Notch3, Procr, Zfp385a, Treml1, Dock7, Pik3cg, Pdlim7, Proz, Pik3cd, Abca5, Rab27b, Golm1, Adamts13, Lyst, F2rl2, Etv6, Itga2, Pf4, Sult1e1, Cd40, Adora2a, Akip1, Hps1,
Scube1, C3, Proc, Fgl2, Lcp2, Adtrp, Rhbdf1, Gnaz, Cd59b, Pex1, Mitf, Ppp1r13l, Hps4, Flna, Ackr3, Svil, Plg, Tbxa2r, Mfng, Rnase1, Stxbp5l, Epcam, Cpb2, Emilin1, C4b,
Slc9a8, Ly6a, Vasp, Vps33a, Vkorc1, Tubb1, F7, Gp6, Bloc1s6, Plau, Tusc2, Clic1, Anxa7, Spta1, Bmal1, P3h2, Nos2, Plek, Nbeal2, Plcg2, Tec, Kit, Itgb1, Gp5, Sptb,
App, Pttg1, Hps5, Tfpi, St3gal4, Gata3, F2, Ptgs1, Klkb1, F11, Gucy1b1, Thop1, Rasgrp2, Gas2l3, Cfh, Mgat4b, Tgfb1, Jup, Capn1, Ctsd, Mmrn1, Lat, Adam17, Ahr, Bak1,
Gas6, Clec1b, Abcg5, Kng1, Itgb3, Fshr, Gm41610, Stx8, Fermt3, Foxp3, Vtn, Or2l13b, Bloc1s4, Bloc1s5, Mir1a-2, Pros1, Gsn, Nexn, Serpinf2, Mgat2, Lnpk, Myh9, Fcer1g, Ap3d1, Serpina10,
Septin5, Unc13d, Gdf15, urehr1, Ptgir, Prkcq, Cd36, Fga, Sema3a, E2f3, Rap1b, Arhgef3, Orai1, Tyrp1, Selp, F8, Vamp8, Hps3, Stim1, Gp1bb, F9, Fbn1, Tbxas1, Emilin2, F5,
Gnaq, Alox12, F13a1, Pik3c2a, F13b, hlb258, Cd40lg, Serpinc1, Fgg, Dtnbp1, Babam1, Slpi, Slfn14, Thbs2, Tbp, Rasa3, Ano6, Fads2, Gpx3, Pik3cb, Gpx1, Inpp5d, Ank1, Thbd, Hmox1,
Ranbp10, Ptgs2, Bcl2l1, Rab27a, Anxa2, Yod1, F2rl3, Ptpn9, Nt5e, Pear1, Mpig6b, Galnt1, Mink1, Fcer1a, Slc7a11, Ache, Hrg, Myh6, P2ry1, Sting1, Ptger3, Txnip, Ap3b1, Cd47, Asgr1,
Smad6, Wrn, Pdlim1, Pdgfrb, P2ry12, Vamp3, Mertk, St3gal2, Sell, Fbln5, Mfap2, Mpl, Tmem163, Serpind1, Apoe, Pld1, Nos3, Entpd1, Prdx6, Selplg, Fundc2, Abca1, Trex1, F3, Cd151,
Vwf, F10, Papss2, Plat, Rabggta, Mcpt4, F12, Gp1ba, Grip1

Phenotype: abnormal hemostasis
any anomaly in the spontaneous arrest of bleeding from vessels carrying blood under pressure or the arrest of circulation to an organ or part
Identifier: MP:0009676
Synonyms: abnormal haemostasia; abnormal haemostasis; abnormal hemostasia; impaired haemostasis; impaired hemostasis
Parent terms: is a abnormal blood homeostasis
Child terms with annotated genes: abnormal blood coagulation (238)
